Organism: Bos taurus
Source: Gene Ontology annotations
Aspect: biological process
Evidence codes: IEA electronic annotation

Genes annotated directly (1):
- HTR1A (5-hydroxytryptamine receptor 1A): involved in, IEA

Further genes annotated to more specific terms (2):
- HPRT1 (hypoxanthine phosphoribosyltransferase 1)
- PARK7 (Parkinsonism associated deglycase)

GO term: regulation of dopamine metabolic process
Any process that modulates the frequency, rate or extent of the chemical reactions and pathways involving dopamine.
Identifier: GO:0042053
Synonyms: regulation of dopamine metabolism
Parent terms: is a regulation of catecholamine metabolic process
Regulates: regulates dopamine metabolic process
Child terms with annotated genes: positive regulation of dopamine metabolic process (2); regulation of dopamine biosynthetic process (1)
